# D-aspartate transmembrane transporter activity

Organism: Sus scrofa
Source: Gene Ontology annotations
Aspect: molecular function
Evidence codes: IEA electronic annotation

Enables the transfer of D-aspartate from one side of a membrane to the other.

Genes annotated directly (1):
- SLC1A1 (solute carrier family 1 member 1): enables, IEA

Identifier: GO:0140010
Parent terms: is a C4-dicarboxylate transmembrane transporter activity; is a D-amino acid transmembrane transporter activity
